GO term: spindle microtubule
Species: Aspergillus nidulans FGSC A4
Database: Gene Ontology annotations
Description: Any microtubule that is part of a mitotic or meiotic spindle; anchored at one spindle pole.
Identifier: GO:0005876
Parent terms: is a microtubule; part of spindle
Child terms with annotated genes: astral microtubule (2); polar microtubule (2); kinetochore microtubule (1); mitotic spindle microtubule (5)
Aspect: cellular component
Evidence codes: IBA biological aspect of ancestor; IDA direct assay; IEA electronic annotation

Genes annotated directly (6):
- benA: located in, IDA PMID:6381507
- kipB (kinesin family protein kipB): located in, IDA PMID:15189985
- alpA (protein alpA): located in, IDA PMID:17237365
- nimA: colocalizes with, IDA PMID:10975520
- ANIA_02768 (uncharacterized protein): located in, IEA
- ANIA_04612 (DASH complex subunit SPC19): located in, IEA

Genes annotated directly: is active in, IBA (5):
ANIA_02686 ANIA_05815 ANIA_10225 bimC stu1

Shown not to apply (1):
- uncA (kinesin-3 motor protein uncA): located in, IDA PMID:19037104

Further genes annotated to more specific terms (5):
ANIA_02511, ANIA_03710, ANIA_06187, ANIA_09435, klpA
